# establishment of vesicle localization

Organism: Mus musculus
Source: miEAA, miRPathDB GO Biological process mature

microRNAs (1):
- mmu-miR-3964
